# cell adhesion, membrane (M133.0)

Organism: Homo sapiens
Source: Blood transcription modules (Li and others, 2014)

Genes (14):
- BIK (BCL2 interacting killer)
- CDH1 (cadherin 1)
- CDH3 (cadherin 3)
- CLDN3 (claudin 3)
- CLDN4 (claudin 4)
- CLDN7 (claudin 7)
- EHF (ETS homologous factor)
- EPCAM (epithelial cell adhesion molecule)
- EPS8L1 (EPS8 signaling adaptor L1)
- JUP (junction plakoglobin)
- KRT19 (keratin 19)
- LSR (lipolysis stimulated lipoprotein receptor)
- SFN (stratifin)
- SPINT1 (serine peptidase inhibitor, Kunitz type 1)
